Gata4 (GATA binding protein 4)
Mus musculus, DoRothEA

Confidence scale: A (highest, curated) to E (lowest, predicted from motifs or co-expression)

Confidence C, negative mode of regulation (1):
- Erbb2 (erb-b2 receptor tyrosine kinase 2)

Confidence C, positive mode of regulation (9):
- Nppa (natriuretic peptide type A)
- Nos3 (nitric oxide synthase 3, endothelial cell)
- Etl4 (enhancer trap locus 4)
- Ada (adenosine deaminase)
- Flnb (filamin, beta)
- Cyp17a1 (cytochrome P450, family 17, subfamily a, polypeptide 1)
- Il5 (interleukin 5)
- Cldn6 (claudin 6)
- Cldn14 (claudin 14)
